Organism: Gallus gallus
Source: Gene Ontology annotations
Aspect: biological process
Evidence codes: IEA electronic annotation; ISS sequence or structural similarity

Genes annotated directly (6):
- SLC12A5 (solute carrier family 12 (potassium/chloride transporter), member 5): involved in, IEA
- SRGAP2 (SLIT-ROBO Rho GTPase activating protein 2): involved in, IEA
- EPHB1 (EPH receptor B1): involved in, IEA; ISS
- EPHB3 (EPH receptor B3): involved in, IEA; ISS
- IQSEC1 (IQ motif and Sec7 domain 1): involved in, IEA
- EPHB2 (EPH receptor B2): involved in, IEA; ISS

Further genes annotated to more specific terms (3):
- A0A8V0X3V8
- CDC42 (cell division cycle 42)
- ZNF365 (zinc finger protein 365)

GO term: dendritic spine development
The process whose specific outcome is the progression of the dendritic spine over time, from its formation to the mature structure. A dendritic spine is a protrusion from a dendrite and a specialized subcellular compartment involved in synaptic transmission.
Identifier: GO:0060996
Parent terms: is a anatomical structure development; part of dendrite development
Child terms with annotated genes: dendritic spine morphogenesis (6)
